Set: nuclear membrane part
Species: Homo sapiens
Database: Harmonizome dataset GO Cellular Component Annotations 2015
Description: Any constituent part of the nuclear membrane, the envelope that surrounds the nucleus of eukaryotic cells. (Gene Ontology, GO_0044453)
Link: http://amigo.geneontology.org/amigo/term/GO:0044453
Set type: cellular component

Genes (14):
P2RX6, P2RX1, P2RX4, LEMD3, SUN2, TMEM43, LEMD2, SUN1, SYNE4, P2RX2, P2RX5, P2RX3, LBR, P2RX7
